action potential
Drosophila melanogaster, Gene Ontology annotations

A process in which membrane potential cycles through a depolarizing spike, triggered in response to depolarization above some threshold, followed by repolarization. This cycle is driven by the flow of ions through various voltage gated channels with different thresholds and ion specificities.

Identifier: GO:0001508
Parent terms: is a regulation of membrane potential
Child terms with annotated genes: membrane depolarization during action potential (3)
Aspect: biological process
Evidence codes: IBA biological aspect of ancestor; IDA direct assay; IMP mutant phenotype

Genes annotated directly (3):
- sesB (stress-sensitive B): involved in, IDA PMID:15281071
- Sh (Shaker): involved in, IMP PMID:16763031; IBA
- Shab (Shaker cognate b): involved in, IMP PMID:16763031; IBA

Genes annotated directly: involved in, IBA (4):
Shawl, KCNQ, Shaw, Shal

Further genes annotated to more specific terms (3):
- NaCP60E (Na channel protein 60E)
- para (paralytic)
- Ca-alpha1T (Ca[2+]-channel protein alpha[[1]] subunit T)
